GO term: negative regulation of oxidative phosphorylation
Species: Caenorhabditis elegans
Database: Gene Ontology annotations
Description: Any process that decreases the frequency, rate or extent of the chemical reactions and pathways resulting in the phosphorylation of ADP to ATP that accompanies the oxidation of a metabolite through the operation of the respiratory chain. Oxidation of compounds establishes a proton gradient across the membrane, providing the energy for ATP synthesis.
Identifier: GO:0090324
Parent terms: is a regulation of oxidative phosphorylation; is a negative regulation of cellular respiration
Regulates: negatively regulates oxidative phosphorylation
Aspect: biological process
Evidence codes: IEA electronic annotation

Genes annotated directly (1):
- etfr-1 (LYR motif-containing protein 5): involved in, IEA
